# quercetin 2,3-dioxygenase activity

Organism: Danio rerio
Source: Gene Ontology annotations
Aspect: molecular function
Evidence codes: IBA biological aspect of ancestor; IEA electronic annotation

Catalysis of the reaction: H+ + O2 + quercetin = 2-(3,4-dihydroxybenzoyloxy)-4,6-dihydroxybenzoate + CO.

Genes annotated directly (1):
- pir (pirin): enables, IEA; IBA

Identifier: GO:0008127
Parent terms: is a oxidoreductase activity, acting on single donors with incorporation of molecular oxygen, incorporation of two atoms of oxygen
